Organism: Gallus gallus
Source: Gene Ontology annotations
Aspect: molecular function
Evidence codes: IBA biological aspect of ancestor; IEA electronic annotation

Genes annotated directly (1):
- FICD (FIC domain containing): enables, IBA; IEA

GO term: protein adenylylhydrolase activity
Catalysis of the reaction: adenylyl-protein+ H2O = adenylate + protein; mediates the removal of an adenylyl (adenosine 5'-monophosphate; AMP group) from specific residues of target proteins.
Identifier: GO:0044603
Synonyms: protein deAMPylase activity; protein deAMPylation activity
Parent terms: is a phosphoric diester hydrolase activity; is a catalytic activity, acting on a protein
